Organism: Gallus gallus
Source: miEAA, miRBase Seed family mature

microRNAs (1):
gga-miR-1691

microRNA set: CAGCUGA
